# NUFIP1 (nuclear FMR1 interacting protein 1)

Organism: Homo sapiens
Source: TFLink, small- and large-scale evidence

Targets (38):
- ARID1A (AT-rich interaction domain 1A)
- ATG101 (autophagy related 101)
- ATP8A1 (ATPase phospholipid transporting 8A1)
- BCL2L2 (BCL2 like 2)
- CDCA7L (cell division cycle associated 7 like)
- CENPU (centromere protein U)
- CFAP221 (cilia and flagella associated protein 221)
- CLASP1 (cytoplasmic linker associated protein 1)
- DAP3 (death associated protein 3)
- E2F6 (E2F transcription factor 6)
- EPS15 (epidermal growth factor receptor pathway substrate 15)
- FOS (Fos proto-oncogene, AP-1 transcription factor subunit)
- HOXC6 (homeobox C6)
- HOXC9 (homeobox C9)
- IFT52 (intraflagellar transport 52)
- INO80C (INO80 complex subunit C)
- INTS10 (integrator complex subunit 10)
- KANSL3 (KAT8 regulatory NSL complex subunit 3)
- KDSR (3-ketodihydrosphingosine reductase)
- KRT8 (keratin 8)
- LRRC4B (leucine rich repeat containing 4B)
- MEMO1 (mediator of cell motility 1)
- MTERF3 (mitochondrial transcription termination factor 3)
- PADI1 (peptidyl arginine deiminase 1)
- POFUT3 (protein O-fucosyltransferase 3)
- PTDSS1 (phosphatidylserine synthase 1)
- PTEN (phosphatase and tensin homolog)
- RTBDN (retbindin)
- SLBP (stem-loop histone mRNA binding protein)
- SLC2A1 (solute carrier family 2 member 1)
- SMARCD2 (SWI/SNF related BAF chromatin remodeling complex subunit D2)
- SUCO (SUN domain containing ossification factor)
- SYT7 (synaptotagmin 7)
- TJP3 (tight junction protein 3)
- TMEM248 (transmembrane protein 248)
- TTI2 (TELO2 interacting protein 2)
- WWOX (WW domain containing oxidoreductase)
- YY1AP1 (YY1 associated protein 1)
